plasma membrane proton-transporting V-type ATPase complex
Mus musculus, Gene Ontology annotations

A proton-transporting two-sector ATPase complex found in the plasma membrane.

Identifier: GO:0033181
Synonyms: plasma membrane hydrogen ion-transporting ATPase
Parent terms: is a proton-transporting V-type ATPase complex; is a plasma membrane protein complex
Aspect: cellular component
Evidence codes: IBA biological aspect of ancestor

Genes annotated directly (2):
- Atp6v0d1 (ATPase, H+ transporting, lysosomal V0 subunit D1): part of, IBA
- Atp6v0d2 (ATPase, H+ transporting, lysosomal V0 subunit D2): part of, IBA
